# Spinal cord compression

Organism: Mus musculus
Source: miEAA, MNDR precursor

microRNAs (2):
mmu-mir-107, mmu-mir-210
